GO term: protein localization to condensed nuclear chromosome
Species: Sus scrofa
Database: Gene Ontology annotations
Description: A process in which a protein is transported to, or maintained in, a location within a condensed nuclear chromosome.
Identifier: GO:1903084
Synonyms: protein localisation in condensed nuclear chromosome; protein localisation to condensed nuclear chromosome; protein localization in condensed nuclear chromosome
Parent terms: is a protein localization to nucleus; is a protein localization to condensed chromosome
Aspect: biological process
Evidence codes: IEA electronic annotation

Genes annotated directly (1):
- G2E3 (G2/M-phase specific E3 ubiquitin protein ligase): involved in, IEA
